# IMR-32

Organism: Homo sapiens
Source: Enrichr library DepMap CRISPR GeneDependency CellLines 2023
Set type: genes whose CRISPR knockout reduces the fitness of a cancer cell line
Resource: https://depmap.org/

Genes (455):
ABHD11, ABHD13, ACD, ACE, ADAM11, ADGRL2, ADRM1, AFF3, AGL, AK2, AKTIP, ALG12, AMY2A, ANTXR1, AQP7, ARF6, ARHGEF5, ARL10, ARL4D, ARPC5, ARV1, ASCL5, ATP23, ATP5MC1, ATP5MGL,
ATXN2, BAIAP2, BARD1, BBLN, BCAS3, BCDIN3D, BMPR1A, BRCA2, BRD7, BRIP1, C16orf86, C17orf58, C1QTNF4, C2orf68, CACNB3, CACNG4, CACYBP, CAPN9, CBLN1, CCDC137, CCDC43, CD276, CD58, CDK6, CEACAM6,
CENPF, CENPX, CEP131, CEPT1, CFAP97D1, CHCHD10, CIAO2A, CIMAP3, CIMIP2A, CIT, CITED2, CKS2, CLK1, CLK2, CNIH1, CNOT2, CNOT9, COA5, COASY, COG6, COIL, COPS9, COQ2, COX11, COX5B,
COXFA4, CPAMD8, CPNE5, CPNE7, CPT2, CRYGD, CS, CSH2, CTSF, CTXN1, CYB561D1, CYC1, CYP27B1, CYP2A13, CYTH1, CZIB, DAB1, DCAF6, DDN, DDX1, DEFB129, DEPDC1, DIP2B, DIPK1A, DIRAS3,
DLX3, DNAJA1, DNAJB12, DPM2, DROSHA, DUSP3, DUXA, DYNLT1, EEF1AKMT2, EEIG2, EIF3L, EIF4EBP2, ELL3, ELMOD1, EPC2, EPOP, EPS8L3, ETAA1, EXOC8, EXTL2, F3, FADS6, FAF1, FAM219A, FANCF,
FBXO22, FDFT1, FOXO3, FRG1, GALNT2, GATA3, GBP5, GCSH, GDPD1, GLIPR1L1, GLTP, GNA13, GNG5, GOLGA6B, GOLGA6D, GOT2, GPATCH2, GPX7, GSTM2, GSTM3, GSTM4, H1-2, H2AC25, H2AC8, H2BC26,
H3-3B, H3C1, H3C4, H3C7, H4C3, HAPLN2, HAPSTR1, HIGD2A, HIPK1, HMGN1, HNRNPA0, HNRNPA1L2, HNRNPUL2, HOXB7, HOXC10, HOXC5, HOXD11, HOXD13, HSD17B1, HSF1, HSPA6, IDH3A, IER3, IFI44, IGDCC4,
IGF2BP2, IL12RB2, IL18, IRS2, IRX3, ITGA4, JMJD6, KBTBD2, KCNA10, KCNC4, KCTD5, KDM5A, KIAA1143, KIF14, KIFBP, KLHDC8A, KNTC1, KRAS, KRTAP10-9, LACTB, LAMTOR4, LAMTOR5, LCE3A, LDB1, LDLRAD1,
LEPROT, LGALS3BP, LGALS7B, LIMD2, LIN54, LIN9, LLPH, LPGAT1, LRATD1, LRRC10B, LRRC37A3, LSM12, LST1, LTAP1, MANF, MAP1LC3B, MAP3K11, MARCHF4, MARCHF9, MBTD1, MDM2, MED10, MED19, MEIOC, MEMO1,
METTL15, METTL23, MEX3A, MFSD1, MFSD11, MICOS10, MICOS13, MINDY2, MIX23, MKI67, MKRN1, MOK, MPHOSPH6, MPP3, MRPL50, MRPL58, MRPL9, MSI1, MSI2, MT1X, MT2A, MXRA7, MYBL2, MYBPHL, MYCN,
MYG1, MZF1, MZT2A, NARF, NDUFA12, NDUFA6, NDUFAF2, NDUFAF3, NDUFB4, NDUFB6, NDUFS2, NDUFS3, NDUFV1, NFATC2IP, NFE2L3, NFKBIE, NIPAL2, NISCH, NME2, NOCT, NOL3, NPB, NPL, NPM3, NRBF2,
NT5C, NUDT16L1, NUPR2, NUTM2A, NXT1, OLFML3, OR1E2, OR2L5, OR2T2, OR2T27, OR4C46, OR4D2, OR4K1, OR4N2, OTP, OTX1, OVCA2, PANK3, PARL, PCGF6, PCMTD2, PCSK9, PDCD5, PDCD6, PDCD6IP,
PIGH, PIK3CA, PLEKHM1, PLG, PLPP3, PNRC2, PPL, PPM1D, PPP1R27, PRDX2, PRKAA2, PRKAR2A, PRKCA, PRR7, PRRC2A, PRX, PSAT1, PSMD9, PSME2, PSMF1, PSPC1, PSRC1, PTGER3, PTMS, PTOV1,
PTP4A2, PYM1, RAB11A, RAB13, RAB43, RAB4A, RAC3, RALA, RAP2A, RBM15, RBM34, REEP1, REV3L, RHOA, RHOC, RHOF, RITA1, RNF40, RPE65, RPL22L1, RRAD, RRAGA, RSAD1, RSRC2, RTTN,
RUSC1, SATB1, SCG5, SDHAF1, SEPTIN14, SERF2, SERINC4, SETD2, SETD5, SETX, SGCE, SGPP1, SH3BP5L, SHISAL2A, SIGLEC11, SINHCAF, SIVA1, SIX1, SLC16A3, SLC25A10, SLC25A24, SLC25A38, SLC25A5, SLC27A2, SLC35D1,
SLC39A10, SLC6A6, SMARCA4, SMG8, SMS, SNAP29, SOCS5, SOWAHC, SOX9, SPATA31A7, SPIC, SQLE, SREK1IP1, SSBP3, STAT5A, STRC, SUGP2, SUZ12, TADA1, TAF13, TAOK3, TBC1D23, TBX2, TBX3, TCERG1,
TDG, TEPSIN, TM2D3, TMED5, TMEM167A, TMEM235, TMEM97, TMSB10, TOM1L1, TOR1AIP2, TPH2, TRAPPC6A, TRIM45, TRIM46, TRIM61, TRIM9, TUBB2B, TUBG2, TWF1, TYRO3, UBE2O, UBE2S, UBE2Z, UBL4B, UQCRB,
UQCRQ, USP17L13, USP18, USP24, USP33, VCF2, VEZF1, VOPP1, VTI1B, WASHC2C, WDR48, WDR76, WSB2, XYLT2, YPEL1, YPEL3, YWHAG, ZACN, ZBTB12, ZBTB18, ZFAND3, ZFHX4, ZFP36L2, ZNF143, ZNF658,
ZNF687, ZNF688, ZNF695, ZRANB2, ZYG11B
